Slc39a9
Mus musculus, miEAA, miRTarBase mature

microRNAs (2):
mmu-miR-297a-5p, mmu-miR-15a-5p
